Gene set: abnormal hindbrain size
Species: Mus musculus (genes given as human orthologs)
Database: Harmonizome dataset MPO Gene-Phenotype Associations
Description: deviation from the average range of hindbrain size compared to normal (Mammalian Phenotype Ontology, MP_0012262)
Link: http://www.informatics.jax.org/searches/Phat.cgi?id=MP:0012262
Set type: phenotype
Association: gene-phenotype associations from phenotyping studies of knockout mice
Measurement: association by various assays depending on phenotype

Genes (9):
- CSNK2A1 (casein kinase 2 alpha 1)
- KDM2B (lysine demethylase 2B)
- HSD17B7 (hydroxysteroid 17-beta dehydrogenase 7)
- DYRK1A (dual specificity tyrosine phosphorylation regulated kinase 1A)
- ERF (ETS2 repressor factor)
- ITGB1 (integrin subunit beta 1)
- ZNF423 (zinc finger protein 423)
- HIF1A (hypoxia inducible factor 1 subunit alpha)
- PAK1IP1 (PAK1 interacting protein 1)
